GO term: positive regulation of glutathione biosynthetic process
Species: Canis lupus familiaris
Database: Gene Ontology annotations
Description: Any process that activates or increases the frequency, rate or extent of glutathione biosynthetic process.
Identifier: GO:1903788
Synonyms: positive regulation of glutathione anabolism; positive regulation of glutathione biosynthesis; positive regulation of glutathione formation; positive regulation of glutathione synthesis; up regulation of glutathione anabolism; up regulation of glutathione biosynthesis
Parent terms: is a positive regulation of biosynthetic process; is a regulation of glutathione biosynthetic process
Regulates: positively regulates glutathione biosynthetic process
Aspect: biological process
Evidence codes: IEA electronic annotation

Genes annotated directly (1):
- NFE2L2 (NFE2 like bZIP transcription factor 2): involved in, IEA
